# GCGGUGC

Organism: Arabidopsis thaliana
Source: miEAA, miRBase Seed family mature

microRNAs (1):
ath-miR8180
